Disease: tubulinopathy
Species: Caenorhabditis elegans
Database: Alliance of Genome Resources disease annotations
Description: A congenital nervous system abnormality characterized by complex cortical malformations including in most cases dysmorphic basal ganglia that has material basis in mutation in one or more of the tubulin genes.
Identifier: DOID:0112227
Parent terms: is a autosomal genetic disease; is a congenital nervous system abnormality
Evidence codes: IEA electronic annotation

Associated genes (8):
- ben-1 (Tubulin beta chain): implicated via orthology, IEA based on TUB2 (Sce)
- mec-12 (Detyrosinated tubulin alpha-3 chain): implicated via orthology, IEA based on Tuba1a (Mmu)
- mec-7 (Tubulin beta-1 chain): implicated via orthology, IEA based on TUB2 (Sce)
- tba-2 (Tubulin alpha-2 chain): implicated via orthology, IEA based on Tuba1a (Mmu)
- tba-4 (Tubulin alpha chain): implicated via orthology, IEA based on Tuba1a (Mmu)
- tbb-1 (Tubulin beta chain): implicated via orthology, IEA based on TUB2 (Sce)
- tbb-2 (Tubulin beta-2 chain): implicated via orthology, IEA based on TUB2 (Sce)
- tbb-4 (Tubulin beta-4 chain): implicated via orthology, IEA based on TUB2 (Sce)
